Organism: Escherichia coli K-12
Source: Gene Ontology annotations
Aspect: biological process
Evidence codes: IMP mutant phenotype

Genes annotated directly (1):
- mrr (Type IV methyl-directed restriction enzyme EcoKMrr): acts upstream of or within, IMP PMID:16313623

GO term: response to hydrostatic pressure
Any process that results in a change in state or activity of a cell or an organism (in terms of movement, secretion, enzyme production, gene expression, etc.) as a result of a hydrostatic pressure stimulus. Hydrostatic pressure is the force acting on an object in a system where the fluid is at rest (as opposed to moving). The weight of the fluid above the object creates pressure on it.
Identifier: GO:0051599
Synonyms: response to static fluid pressure
Parent terms: is a response to stress; is a response to water
